Organism: Homo sapiens
Source: Harmonizome dataset GeneRIF Biological Term Annotations
Set type: biological term
Association: gene-biological term associations from literature-supported statements describing functions of genes
Measurement: association by literature curation

Genes (331):
PACS2, HUWE1, SKP2, NFKB1, TP53, GSPT1, APPL1, HTR7, LMNA, PRKCA, PTK6, EGFR, KLF5, RCHY1, CTNNB1, CASP9, CDC25A, SNCG, CDKN1A, SMAD1, MYBPC3, GH1, IFNG, RASSF1, APP,
XIAP, RPS19, PRKN, PARP1, PRKCB, KCNH2, BST2, EIF2AK2, PRDX1, ARIH2, BTRC, AR, ZFP36, TERF2, BAG5, MTTP, RELA, GABBR2, TCN2, TYK2, EIF2A, SERPINB2, AURKA, PLAUR, BCL2L11,
CSNK2B, RARA, NEK8, NKD2, PEX7, PSMC1, VHL, NFE2L2, CRABP2, MYCBP2, MAFA, USP4, CDKN1B, CFTR, TRIM63, CUL9, CBX5, MAPT, ACKR3, CLDN7, TP73, TRIM5, AGTR1, DIABLO, RANBP2,
PJA1, SMURF1, UBQLN4, SMAD7, ABCC2, FBXW10, JAK2, MTDH, SERPINA1, RHOBTB3, KIF5B, HRAS, BACE1, EPS15, RAP1GAP, STUB1, EIF2S1, BCL2L10, PRLR, BCCIP, HSF1, TRAF5, HSPB2, CCDC6, GNAI1,
RND3, RPL26, SOD1, IRF8, FBXL20, TNKS, RHOC, GNL3, GSK3B, SNCAIP, KDR, ERBB2, AGL, MYOD1, YWHAG, ABCA3, NFKBIA, SMURF2, EP300, ENDOG, UBB, MALT1, CD4, USP5, TNFAIP3,
DRD2, DIO2, CASP8, RPL13A, RAD23A, PRKCD, CRBN, PSMD4, TOP2B, HAMP, MAP1LC3A, DOK1, DVL2, UBE2L6, ESR1, RNF19A, MDM4, RHO, APOB, SOCS3, GJA1, DERL1, DVL3, BIRC2, AKT1,
SNCA, PSMD14, IFI16, SIAH2, NHLRC1, NR1I2, DDB1, ITCH, PINK1, PSMB5, KLRK1, FKBP8, AMFR, RHOA, RNF216, MAN1B1, HIF1A, EIF2AK3, GDF15, FBXO32, CFLAR, RIGI, TOPORS, DVL1, PAAF1,
TNFSF10, HSPB1, TGFA, SIRT1, HSP90AA1, TRIM21, WNT3A, PPP1R3C, SQSTM1, CDH1, CDK5R2, GCK, BIRC6, NT5C3A, MAF, CUL4A, TNF, CBX1, PSMB9, CLU, CDC37, EPM2A, MYOF, RNF115, IRF3,
SDCBP, RUVBL2, PSMC5, PAK2, DNM2, SLC31A1, PRL, BIK, DUSP1, MSX2, UCHL1, CDKN2A, PMP22, TYMS, TRAF6, HSPA1A, TERT, BAX, PTEN, HES6, PIN1, ABCG2, SLBP, NCK2, FBXW7,
IFNB1, VCP, MDM2, MGMT, RXRA, MYC, RUVBL1, MAPK14, NKX3-1, STAT3, PA2G4, PPP1R15A, HSPA5, GNAS, PDIA3, LIPC, RAD23B, MAVS, PSIP1, MAPK7, UBE2K, CCND1, RAC1, ABCC11, SOX4,
SNCB, DNMT1, RBCK1, FLT3, BAD, CEBPA, GABRA1, PRKAB1, PDCD4, FOXO3, PRKAR1A, SRC, PHF13, BAG3, FAF2, EGLN1, NQO1, TARDBP, SKI, NCK1, BIRC3, PARK7, SUMO1, LCP2, RPN2,
IGF1R, NCOR1, USP14, KLF2, XPC, SYVN1, KAT5, APOBEC3G, VAPB, LRRK2, NUB1, ST13, TGFB1I1, UBE3A, SIAH1, HIPK2, S1PR1, RAP1A, LRSAM1, PPARG, MDK, ESR2, TSG101, HTT, CRTC2,
MUC4, HDAC6, RAB5A, BRCA1, PRKCE, CBL, CD1A, PER1, XBP1, SYK, NFIC, NCOA3, ATP13A2, TAL1, NEDD9, CDK5R1, MYOCD, TP53BP2, CHEK1, TRAF2, BUB1B, APH1A, PSMC4, TRIM25, RUNX2,
DNMT3B, CASK, PNCK, CCL2, F11R, SAMHD1

Gene set: proteasomal
